IME1 (transcription factor IME1)
Saccharomyces cerevisiae, TFLink, small-scale evidence

Targets (18):
- RPD3 (histone deacetylase RPD3): tag visualisation by enzyme assay [Yeastract]; PMID 15169885, 24170807
- MER1 (Mer1p): tag visualisation by enzyme assay [Yeastract]; PMID 2183032, 24170807
- IME1 (transcription factor IME1): array technology/partial DNA sequence identification by hybridization,chromatin immunoprecipitation assay,western blot [Yeastract]; PMID 20739709, 20385592, 29472539, 24170807
- CLB5 (B-type cyclin CLB5): northern blot,reverse transcription pcr [Yeastract]; PMID 15654101, 20543984, 24170807
- NDT80 (transcription factor NDT80): northern blot,reverse transcription pcr [Yeastract]; PMID 9660952, 20543984, 24170807
- SPO11 (DNA topoisomerase (ATP-hydrolyzing)): northern blot [Yeastract]; PMID 24170807, 2247050, 2183020
- SGA1 (glucan 1,4-alpha-glucosidase): enzymatic study [Yeastract]; PMID 2038303, 24170807
- IME2 (protein kinase IME2): chromatin immunoprecipitation assay,northern blot,reverse transcription pcr,tag visualisation by enzyme assay [Yeastract]; PMID 15169885, 2183020, 2247050, 20876298, 26510787, 24170807 and 3 more
- SPO1 (putative carboxylic ester hydrolase): northern blot [Yeastract]; PMID 17179081, 24170807
- SPS1 (putative serine/threonine protein kinase SPS1): northern blot [Yeastract]; PMID 24170807, 2247050, 2183020
- SPS2 (Sps2p): northern blot [Yeastract]; PMID 24170807, 2247050, 2183020
- REC114 (Rec114p): northern blot [Yeastract]; PMID 8385581, 24170807
- SPO13 (Spo13p): northern blot [Yeastract]; PMID 24170807, 2247050, 2183020
- IME4 (mRNA (N6-adenosine)-methyltransferase): quantitative reverse transcription pcr [Yeastract]; PMID 27605516, 24170807
- NDC80 (kinetochore-associated Ndc80 complex subunit NDC80): quantitative reverse transcription pcr [Yeastract]; PMID 24170807, 28906249
- DIT1 (Dit1p): reverse transcription pcr [Yeastract]; PMID 20543984, 24170807
- HOP1 (Hop1p): chromatin immunoprecipitation assay,northern blot,reverse transcription pcr [Yeastract]; PMID 2247050, 20543984, 15169885, 24170807
- REC102 (Rec102p): northern blot [Yeastract]; PMID 11788965, 24170807
